Disease: spermatogenic failure 31
Species: Mus musculus
Database: Alliance of Genome Resources disease annotations
Description: A male failure due to acephalic spermatozoa that is characterized by oligozoospermia with a high proportion of acephalic sperm that has material basis in homozygous or compound heterozygous mutation in the PMFBP1 gene on chromosome 16q22.2.
Identifier: DOID:0111922
Synonyms: SPGF31
Parent terms: is a autosomal recessive disease; is a male infertility due to acephalic spermatozoa
Evidence codes: IEA electronic annotation; TAS traceable author statement

Associated genes (1):
- Pmfbp1 (polyamine modulated factor 1 binding protein 1): implicated, TAS (Pmfbp1<em1Wli>) PMID:30032984; TAS (Pmfbp1<em#Jfw>) PMID:30298696 | implicated via orthology, IEA based on PMFBP1 (Hsa)
